# regulation of protein processing

Organism: Homo sapiens
Source: Gene Ontology annotations
Aspect: biological process
Evidence codes: IDA direct assay; IMP mutant phenotype

Any process that modulates the frequency, rate or extent of protein processing, a protein maturation process achieved by the cleavage of a peptide bond or bonds within a protein.

Genes annotated directly (3):
- CLN3 (CLN3 lysosomal/endosomal transmembrane protein, battenin): involved in, IMP PMID:10924275
- RNF139 (ring finger protein 139): involved in, IDA PMID:19706601
- PRSS37 (serine protease 37): involved in, IMP PMID:27649891

Further genes annotated to more specific terms (48):
- PLAT (plasminogen activator, tissue type)
- MIR152 (microRNA 152)
- ENO1 (enolase 1)
- GSK3B (glycogen synthase kinase 3 beta)
- SERPINE1 (serpin family E member 1)
- GSN (gelsolin)
- RUNX1 (RUNX family transcription factor 1)
- NLRC4 (NLR family CARD domain containing 4)
- TNP2 (transition protein 2)
- ANGPTL8 (angiopoietin like 8)
- CTSZ (cathepsin Z)
- PLAU (plasminogen activator, urokinase)
- PLAUR (plasminogen activator, urokinase receptor)
- MMP14 (matrix metallopeptidase 14)
- LRRK2 (leucine rich repeat kinase 2)
- NKD2 (NKD inhibitor of Wnt signaling pathway 2)
- MELTF (melanotransferrin)
- ANXA2 (annexin A2)
- ACP4 (acid phosphatase 4)
- TMEM98 (transmembrane protein 98)
- MDM2 (MDM2 proto-oncogene)
- CCBE1 (collagen and calcium binding EGF domains 1)
- SNX12 (sorting nexin 12)
- NLRP7 (NLR family pyrin domain containing 7)
- PRNP (prion protein (Kanno blood group))
- GAS1 (growth arrest specific 1)
- F12 (coagulation factor XII)
- CLEC3B (C-type lectin domain family 3 member B)
- SERPINE2 (serpin family E member 2)
- USP17L2 (ubiquitin specific peptidase 17 like family member 2)
- TNP1 (transition protein 1)
- ANXA2P2 (annexin A2 pseudogene 2)
- ASTL (astacin like metalloendopeptidase)
- THBS1 (thrombospondin 1)
- SUFU (SUFU negative regulator of hedgehog signaling)
- RHBDD1 (rhomboid domain containing 1)
- MYH9 (myosin heavy chain 9)
- HPSE (heparanase)
- CHAC1 (ChaC glutathione specific gamma-glutamylcyclotransferase 1)
- BAG2 (BAG cochaperone 2)
- PLGRKT (plasminogen receptor with a C-terminal lysine)
- FURIN (furin, paired basic amino acid cleaving enzyme)
- SERPINF2 (serpin family F member 2)
- S100A10 (S100 calcium binding protein A10)
- MAGEA3 (MAGE family member A3)
- ADAM8 (ADAM metallopeptidase domain 8)
- HPN (hepsin)
- KLKB1 (kallikrein B1)

Identifier: GO:0070613
Synonyms: regulation of protein maturation by peptide bond cleavage
Parent terms: is a regulation of proteolysis; is a regulation of protein maturation
Regulates: regulates protein processing
Child terms with annotated genes: regulation of plasminogen activation (18); positive regulation of protein processing (26); negative regulation of protein processing (20); regulation of protein processing in phagocytic vesicle (2)
